Gene list: choline
Species: Homo sapiens
Database: Harmonizome dataset GeneRIF Biological Term Annotations
Description: A choline that is the parent compound of the cholines class, consisting of ethanolamine having three methyl substituents attached to the amino function. (Chemical Entities of Biological Interest Ontology, CHEBI_15354)
Set type: biological term
Association: gene-biological term associations from literature-supported statements describing functions of genes
Measurement: association by literature curation

Genes (38):
- MTHFD1 (methylenetetrahydrofolate dehydrogenase, cyclohydrolase and formyltetrahydrofolate synthetase 1)
- ASAH1 (N-acylsphingosine amidohydrolase 1)
- SLC22A2 (solute carrier family 22 member 2)
- MAPK3 (mitogen-activated protein kinase 3)
- ABCG1 (ATP binding cassette subfamily G member 1)
- SLC44A2 (solute carrier family 44 member 2 (CTL2 blood group))
- KAT2A (lysine acetyltransferase 2A)
- TP53 (tumor protein p53)
- GDPD5 (glycerophosphodiester phosphodiesterase domain containing 5)
- CASR (calcium sensing receptor)
- PAWR (pro-apoptotic WT1 regulator)
- PCYT1B (phosphate cytidylyltransferase 1B, choline)
- SLC44A1 (solute carrier family 44 member 1)
- SLC18A3 (solute carrier family 18 member A3)
- CHKB (choline kinase beta)
- APOE (apolipoprotein E)
- COQ2 (coenzyme Q2, polyprenyltransferase)
- GNA12 (G protein subunit alpha 12)
- AKT1 (AKT serine/threonine kinase 1)
- BCHE (butyrylcholinesterase)
- TNF (tumor necrosis factor)
- RALGDS (ral guanine nucleotide dissociation stimulator)
- SLC5A7 (solute carrier family 5 member 7)
- LPCAT1 (lysophosphatidylcholine acyltransferase 1)
- CHKA (choline kinase alpha)
- CCR5 (C-C motif chemokine receptor 5)
- CHAT (choline O-acetyltransferase)
- PEMT (phosphatidylethanolamine N-methyltransferase)
- MAPK1 (mitogen-activated protein kinase 1)
- DYRK1A (dual specificity tyrosine phosphorylation regulated kinase 1A)
- SLC22A1 (solute carrier family 22 member 1)
- GAL (galanin and GMAP prepropeptide)
- PIK3CG (phosphatidylinositol-4,5-bisphosphate 3-kinase catalytic subunit gamma)
- CDC50A (cell division cycle 50 P4-ATPase accessory subunit A)
- FLT1 (fms related receptor tyrosine kinase 1)
- MTHFR (methylenetetrahydrofolate reductase)
- NOS1 (nitric oxide synthase 1)
- NEWENTRY
